# regulation of hormone metabolic process

Organism: Arabidopsis thaliana
Source: Gene Ontology annotations
Aspect: biological process
Evidence codes: NAS non-traceable author statement

Any process that modulates the frequency, rate or extent of the chemical reactions and pathways involving any hormone.

Genes annotated directly (1):
- SHR (GRAS family transcription factor): acts upstream of or within, NAS PMID:16640459

Further genes annotated to more specific terms (28):
BEN1, AT1G80360, PIF4, SGR5, CES, BKI1, ANT, IDD16, FMO GS-OX5, UGT84B1, MEE45, PLC2, SPL10, LEC2, BIA1, ASB1, IDD14, RVE1, SPL2, WAT1, ADS1, YUC8, AT3G23750, AT3G46110, PIL6,
ASA1, ARF1A1C, SPL11

Identifier: GO:0032350
Synonyms: regulation of hormone metabolism
Parent terms: is a regulation of hormone levels; is a regulation of metabolic process
Regulates: regulates hormone metabolic process
Child terms with annotated genes: negative regulation of hormone metabolic process (5); positive regulation of hormone metabolic process (9); regulation of hormone biosynthetic process (22); regulation of auxin metabolic process (23)
